Organism: Homo sapiens
Source: Harmonizome dataset TISSUES Text-mining Tissue Protein Expression Evidence Scores
Set type: tissue
Association: protein-tissue associations from automated text-mining of biomedical literature
Measurement: association by text-mining

Genes (1646):
CD4, CD86, IL2, CD34, CD80, CSF2, CD40, TNF, CD83, FOXP3, IFNA1, CD19, NCAM1, IL1B, ITGAM, IL4, CD209, CCR5, CD40LG, CCR7, TLR4, IL10, HLA-A, HLA-B, CD69,
TLR9, ICAM1, TLR2, TLR7, CD38, CD5, CD79A, IL6, IL2RA, ANXA5, FLT3, CD276, HLA-C, B3GAT1, CTLA4, CASP3, PROM1, CD33, MYD88, PRF1, CXCL12, CCL3, TGFB1, ITGAL, CD27,
ICAM3, TLR3, FASLG, CCL2, CD1C, IDO1, CXCL10, CCL21, CCL19, TFRC, IL3, GZMB, LY75, IL1A, ITGAE, OSTC, CASP8, CCR6, CD68, CXCR3, CXCL8, CLEC4C, CRP, CD7, TNFSF10,
MRC1, IL7R, TP53, KDR, BAX, PMEL, VCAM1, DCT, SELL, CCR2, NELFCD, CD1D, IL5, MPO, CD44, AKT1, ITGA4, CD58, TSLP, TBX21, TRAC, BCL2L1, STAT3, CCL20, CCL22,
PARP1, HLA-DRB1, HBA1, FN1, HBA2, LAMP3, ERVW-1, CCL13, MMP9, JUN, CARD17P, LCK, ALB, IL17A, STAT1, CCL17, CSF3, KLRK1, SELE, ACP3, IRF7, TLR8, GNG8, TNFRSF1A, LTA,
FER, FUT4, VEGFA, CASP9, CCR3, IFNB1, B2M, CCL5, MLANA, JAK2, TNFSF13B, CCR1, THPO, HSPA4, CCL4, NFKBIA, SCARB2, CD36, TLR1, CXCL9, SCARB1, IFNG, PTPRC, LAMP1, CD22,
IL18, IL15, MX1, KLRD1, FCGR1A, OAT, CXCR4, C5AR1, TYR, KLRB1, GATA3, HSPD1, MAGEA3, ABCB1, KLRC1, RNASE3, F3, THY1, IL23A, TNFRSF18, TNFRSF1B, TLR5, CD207, BCL2, IL1RN,
LYZ, CD1B, BCR, TSPO, DECR1, PIGA, NCR1, CD163, SYK, SELP, RELB, CD70, ADA, BIRC5, RIGI, INS, CSF1R, SOD2, CD247, TF, CLEC4M, GSTM1, HMGB1, MUC1, ALPL,
SRC, ALPG, ALPP, NOD2, TNFSF9, KRAS, SIRPA, SELPLG, HLA-G, TNFSF4, GSTT4, IRF3, GSTT1, CAT, LMNA, CR1, DCK, CX3CR1, NLRP3, ERBB2, VWF, IL7, VDR, DNTT, IL13,
NR3C1, WT1, TOP1, REL, ITGA5, IFNA2, MBP, IGHV3-30, IL12B, NOS3, HRAS, XIAP, PDCD1LG2, ABL1, MYC, CXCR5, TERT, HLA-E, MCAM, HSP90AA1, APOBEC3G, HDAC9, ITGA2B, ACTG1, KITLG,
PTPN11, ALOX5, CCND1, CCL18, MTOR, MAPK8, LTF, CD9, ACTB, CD55, ELANE, CXCR1, CD59, PTGS2, CD46, CXCR2, FADD, XRCC1, CD24, TLR6, NPM1, BATF3, NFAT5, CD2, PRTN3,
GNLY, TYMS, STAT4, DHFR, ITGB3, KRT19, IRF1, TYROBP, LY96, CD8B, MX2, IFNAR2, CD63, S100A9, POMC, CXCL13, CD81, FTH1, CCL8, PSMA7, GAPDH, EPX, FTL, BTK, PPBP,
FSCN1, CDH5, CALR, APOE, MOG, FLT1, CDA, IL21, FOS, SOCS3, HPRT1, MIR146A, CD28, RELA, STAT6, FSCN3, IRF5, GSTP1, RORC, PPARG, FCGR2B, LYN, GLB1, TAT, CD52,
FSCN2, FCGR2A, CD8A, GUSB, CDKN1A, GSTA1, CLEC6A, SRY, CLEC9A, F2, ITGB2, CD48, DPYD, FCER2, GSTA4, GSTA2, GSTA3, CTSS, MBTPS1, CLEC4A, H2AX, HMOX1, CCR8, CDKN2A, IGHV3-9,
RARRES2, RAG2, CCR4, CEACAM8, CD47, DPP4, JAK3, TIMP1, LAG3, KLK3, CXCL1, FPR2, HSP90B1, NT5E, CMKLR1, TG, TNFSF11, TNFRSF11B, RARA, MMP2, FOLH1, NAAA, FYN, MIF, CDK2,
SPG7, IRAK1, ITGAX, AFP, PTPRD, CIITA, SLAMF1, CD226, RNASE2, PTPN12, PLCG1, SPN, ICAM2, GZMA, CD6, TRAF6, FPR1, H3-7, SOS1, ATM, H3-3B, H3-3A, CLEC7A, CRLF2, ERCC2,
MICA, PTGDR2, MEFV, RARS1, ACOT1, FCER1A, EPCAM, IGF1, F8, IGHV4-39, MDC1, IL22, PNP, FLNC, CXCL11, MRAP, MAPK14, EVPL, HBE1, ACE, RAF1, HBG2, CAMP, EGFR, RB1,
NOTCH1, RAG1, ABCC3, HP, CD14, BST2, ITGA2, HPR, XCR1, CXCR6, IL12RB1, BCL2L11, CCND3, IL16, HLA-DRB4, CXCL16, ALK, CCL7, KIR2DL1, P2RX7, ADAM22, THBD, IFNAR1, PTPN3, TXN,
SAMHD1, DIABLO, LGALS9, STAT2, MTHFR, CREB1, PLA2G1B, CDK4, CCL4L2, CXCL2, LILRB4, NRAS, HLA-DPB1, CCL4L1, IFNA17, IFNA21, NOD1, TCHH, EPO, FPGS, FCGR3A, ABCA1, MARCHF1, IRF4, LGALS3,
NRP1, PF4, PRKDC, RAC1, GJB6, CSN1S1, CSF2RA, CSF3R, KRT20, TREM1, CASP2, RAC3, ISG15, DLL1, GPX1, WAS, PCNA, CTSG, ICOSLG, BTLA, PHB2, CBL, RHD, DNAH8, SPP1,
SOCS1, LGALS1, IFNGR1, MADCAM1, KLRC2, VAV1, DNMT3B, TNFSF8, LEP, AIFM1, RET, MDM2, S100A8, PPIA, EGR1, ASRGL1, EDA, CCL1, LDLR, PLG, CDK1, TYK2, FIP1L1, IRAK3, PTGER4,
CD180, IL32, JAK1, BIRC3, ABCC1, IGHV5-51, MAPK3, MMP1, IFNL3, XRCC3, IL2RG, HECA, CD244, TNFRSF10B, IFNL1, CYP1A1, RUNX1, ARG1, CD200, AHR, RUNX1T1, KIR3DL1, HLA-DQB3, GYPC, ISG20,
CX3CL1, CHL1, VIL1, MYO1G, ERCC1, HBB, CXCL5, CCNB1, CD1A, C3, IL6R, CCL11, AIRE, NOS2, EPOR, GPX4, LTB4R, PDE4A, CCL15, CADM1, DNMT1, SEPTIN4, SEBOX, FGF2, CISH,
CD274, PTH, JAG1, GPX5, HCK, CDKN1B, CARD9, CTSB, AR, PDCD1, IRAK4, OLR1, CDH1, TICAM1, S100B, FPR3, MPL, CTSK, HBEGF, CALCA, CD72, CD200R1, ACKR1, PTPA, PDGFB,
ANXA1, HIF1A, RAC2, CALM1, MMP8, KIR3DL2, PTEN, AICDA, IL1R1, MYB, FGR, LAIR1, AGER, HLA-DRB5, TRIM37, LTBR, TK1, CASP6, MSH2, CCND2, TSPY3, TSPY10, ADAM17, C3AR1, CTSC,
RNASEH2A, TGFB2, CALM2, CALM3, PCLAF, CD84, MLH1, S1PR1, CD74, G6PD, CCL3L1, APAF1, SRSF1, ABCG2, BIRC2, CDC42, SART3, CSF1, UNC93B1, IGH, ESR1, PDCL, PGF, LILRB1, BRCA1,
CD79B, CCL25, IMPDH1, CD37, RBL2, CEBPE, IRF8, TCL1A, LILRA6, CD1E, TIMD4, TRAF3, TLR10, RGMA, RHCE, GRB2, TAC1, MIR223, HLA-DQA1, HSPA8, TNFSF18, OAS1, CD3G, BCKDHA, TNFRSF14,
TIA1, GADD45A, PRAME, ATR, NGFR, SIRT1, KLHL27, SLC11A1, TIRAP, LILRB2, MGAM, AGO2, GOT2, IFNL2, BCL6, TRIM5, CDK6, CTSA, TFDP3, IL27, SLC5A8, TSHR, VIT, FUT7, TNFSF15,
TOP3A, EBI3, OGG1, HRH4, JUND, MOB2, CD3D, KIR2DL3, SAG, STAT5A, GYPA, PADI4, SAA1, LCA10, THBS1, PI3, PLAU, TGFBI, GAD2, INPP5D, ETS1, FGL2, SPIB, VIP, NPS,
ANPEP, MAPK1, MS4A2, ESAM, ADRB2, KLRG1, LBP, SPTA1, LPO, TREX2, CYP2E1, PDC, RPS6KB1, F2R, FCER1G, EPC2, PDLIM7, CLEC10A, TICAM2, CENPV, FES, GJB2, PAX5, NUCLEOLIN, LILRA4,
YME1L1, FBXO8, PRNP, MNT, ABCG1, BSG, LGALS7, SH2D1A, AFF2, CD53, CCL27, GBA1, SPI1, PDGFRA, MAEA, IGLV7-43, NFATC1, CABIN1, DEFB4A, GATA2, CXCL3, PRL, IL1R2, S100A12, KIR2DL2,
SST, REN, MS4A1, CDK9, CTSD, MET, GOT1, PPARA, TAPBP, BGLAP, TNFRSF8, XRCC6, LUM, SIGLEC10, CD177, LCP2, TIMP2, GPR15, SP1, SRGN, CD160, HLA-DMA, SART1, TPO, XCL1,
SEMA4D, PGK1, TMEM11, CCNT1, MAVS, IL18BP, GP1BA, MKI67, MIR21, CLEC4E, FMR1, FOXP2, SCGB2A2, BDNF, SERPINH1, MSR1, SDC1, CRKL, JAG2, NDUFA5, CARTPT, TPMT, PML, IL4R, SERPINC1,
FLT3LG, SIGLEC14, CYP1B1, AIM2, TYMP, PPIG, CDKN2B, HMGA2, CCRL2, PIDD1, PTER, HSP90AB1, PSMB10, MICB, NAMPT, MYH11, MMP3, ADCY2, CD101, EZR, TMEM132D, NSL1, MBL2, LPA, TPT1,
IFIH1, CASP10, ITGAD, CCL23, PTGDS, MAGEA1, ZFY, ATG16L1, NBPF10, HDAC1, TRAF1, APOH, CXCL6, GGT1, BCL2A1, LAMP2, LY6E, SIGLEC7, PLAT, HPGDS, CLEC12A, H4C13, HAMP, H4C16, APOA1,
STING1, ENO2, GP9, CASP7, IFIT1, IL33, OASL, SMPD1, SLPI, CFH, HDAC2, HRH2, LYVE1, ATP2C1, SERPINA2, CCL16, H4C3, H4C2, H4C1, H4C6, H4C5, H4C4, H4C12, H4C11, H4C9,
H4C8, DPT, H4C15, XPC, H4C14, IRF2, ANXA2, PTPN6, TNFAIP3, SLC29A1, FOLR2, MOB1A, NGF, ETV6, NT5C, GC, EIF2AK3, FAS, LILRP1, CD82, MMP12, RIPK1, FCGRT, RIPK2, RNASEL,
MAP3K20, CXCL14, C1QBP, SIGIRR, ZHX2, CHEK1, CHI3L1, CLEC2B, TNFRSF25, NOG, CYP27B1, CCL24, CDR1, SLC35B2, PDXK, HSPA1A, PPIB, IFI27, IL10RA, LAIR2, GNRH1, LTB, PDE4B, PLD2, CTRL,
BRCA2, NFKB1, NPB, C1R, STIM1, CYTH1, PRDX5, HMBS, HLA-DQA2, MERTK, ANGPT1, DGUOK, P2RY11, PPAN-P2RY11, IRAK2, ITGB1, SNRPN, IFIT2, VEGFC, TNFRSF13C, IL5RA, DNAJA1, SERPINB2, PDPN, ATL2,
SP100, GSN, CTSL, KLRF1, CLEC3A, AKR1B1, HSPB7, TNFRSF6B, IL27RA, LTC4S, MYH9, FKBP1A, KNG1, LDB3, DCLK3, HOXA9, UGCG, MNDA, DLL4, CLC, RUNX3, APOB, FCN1, NAT2, IL11,
TADA1, GNA15, SFTPD, ANGPT2, TOLLIP, ID2, CILK1, MAGEA6, TIPARP, SERPINA1, PDGFRB, IRF6, CARS1, BPI, CLEC11A, IL31, GNA11, ITK, MFGE8, RETN, STK38, RASSF1, CNR1, PRKN, ACKR3,
CACNA2D4, CAST, ULBP1, SATB1, ODC1, KAT5, IKBKB, PTPN22, IL2RB, P2RY2, ARF1, F5, MIR221, TNFSF14, CALCR, ALCAM, DCSTAMP, PLEK, PLA2G4A, LAT, ADORA3, ZBTB46, BECN1, MGMT, CNPY3,
PTAFR, CD300A, TRADD, TOP2B, HOXD9, F2RL1, G6PC2, CEACAM1, AHCY, SNRNP70, KMT2A, IL18RAP, TSC22D3, GADD45B, XBP1, GZMH, HBZ, STAT5B, TGFBR2, GMPS, ABO, CYSLTR2, TNFRSF11A, SLAMF7, ANG,
LMNB1, OAS2, SERPINE1, CYP24A1, SLC6A7, KCNN4, FHIT, LOXL1, LEPR, HDAC11, CYBB, IL9, SERPINB9, KNTC1, MMP7, TCF4, CASP4, IL17RB, RER1, FGFR1, ATN1, SMPD2, ULBP2, CMA1, RP9,
AIMP1, TAL1, GCH1, RBL1, IL13RA1, ITGB7, OSM, ORAI1, CRH, ARHGAP45, H2BC7, H2BC4, RBP3, PIK3CG, CAV1, PAX2, NLRC4, POLI, MIR17, SPTB, PTGS1, NUDCD1, SERPINB1, EEA1, FKBP5,
HPSE, GPC3, H2AC20, H2AC18, H2AC19, MZF1, IL4I1, GLIS2, CYSLTR1, GSR, CDC25A, S1PR3, CD300LF, HRH1, IFIT3, EPHX1, GCG, PSCA, ACHE, GSTM2, AXL, ARF3, TREML4, FCMR, CEACAM5,
H2BC26, ALDH2, H2BC18, PLAUR, HSPG2, H2BC9, LSP1, ACP2, LAP3, SEMA4A, DAPK1, H2BC5, GZMK, SARS1, MSN, CLPS, ST8SIA2, IGF2, TERF1, BAD, DNMT3A, ICOS, MIR222, BCL3, RAP1A,
H2BC1, NR1H3, GYPE, MAPKAPK2, PER2, PFN2, INSR, IGF1R, RRM1, CA9, TET2, CFLAR, TARP, FOLR1, CP, IFNLR1, MCOLN1, PSMB5, ITGA6, GART, IMPDH2, LOX, HSPE1, SDHD, BANF1,
FANCB, GNAS, ENO1, CCR9, SLAMF6, NFATC2, HBD, IGFBP3, EIF4EBP1, PFN1, ARHGDIB, NOMO1, CTSZ, TANK, PITPNA, PLA2G10, ID1, C8B, AZU1, CST3, BCL11B, FGF1, DDIT3, TMPO, SPHK1,
CTSE, FXN, PTK2B, FUT2, HMGCR, DRD5, IKBKG, P4HB, FBXO17, ADK, ALDH1A2, C1GALT1C1, OR10A4, NFKBIB, LGALS3BP, MECOM, CEBPB, CDR2, ZBTB16, HTRA2, SAR1A, TBXAS1, RNASE1, F7, ATIC,
ZSCAN1, ASNS, MTAP, C19orf48P, GJB3, NOTCH2, PAK2, IL10RB, CRNN, APPL1, PPP2CA, NCR3, PITPNB, LPL, CD93, WDR11, COL18A1, MAP2K3, TNNT2, VPS26C, DEFB1, RACK1, NME4, DNM2, EIF4E,
FBLL1, MAPK9, ANK1, PGR, DUT, STMN1, TRAF2, PSMC6, KLRA1P, EDN1, TPBG, FYB1, PLCG2, HDAC3, CDC25C, IL23R, STYK1, FLI1, PLSCR1, UBTD2, CLEC4G, HSPA9, CNTN2, MGAT4C, TMSB4X,
TRAF4, RAP2B, TUBA1A, TNFAIP2, XPO1, MECP2, CHST6, NOTCH2NLA, NT5C2, HAVCR1, GP2, USP18, UBAC2, IRX2, C4A, LIM2, NANOG, FCN2, ATG5, RGS1, GSK3B, NME3, TNFRSF13B, HLA-DQB1, CYGB,
TCF3, TENT4A, POLDIP3, HMMR, RO60, TNFRSF10A, PLS3, PIM2, HFE, CYLD, CYCS, IL24, NAT1, PLA2G7, HYOU1, NLRP1, SIGLEC9, IFI44L, CD99, PTS, PDE4D, PPP3CA, SIGLEC1, PPP1CA, DHODH,
IFNGR2, CLEC1B, PKM, ATP6V0A2, SPPL2A, TGM4, PLA2G2A, BMP2, TNFRSF9, NAIP, PPP2CB, DOCK2, LY9, CYP4V2, RAB1B, ESR2, SOCS2, CPN1, SLC25A30, ERCC5, COTL1, TGM2, CANX, PPP1CC, NUP98,
PHYH, PTGDR, NF1, MNX1, PIGT, CFI, PXN, GBP1, CHRFAM7A, USF2, MYCN, HOXB4, RPAP3, TRAF5, FCRL4, SMAD3, ETS2, NFE2, TINF2, BST1, MCRIP2, CREM, NUDT1, CA2, SMAD7,
PYCARD, IL18R1, TSN, BAK1, RAD51, MMD, KHDRBS1, PTGIR, MMUT, YY1, SGPL1, GGT2P, ADGRE5, CFP, SLC26A4, HDAC7, APRT, MLLT1, MSH6, KLF4, PREB, IGHV4-34, GAST, RAPGEF1, IGHV3-11,
MAG, RNF125, HAX1, TPSAB1, CSF2RB, BCL10, PGM1, MMP14, SDC4, ATAD2, CD200R1L, EPHA2, SCN2A, CCL26, TYRO3, MYOC, TNFRSF21, DNA2, PFN4, RDX, CLECL1, DEFB103B, NDUFAB1, LMAN1, AGTR1,
GPI, TBP, KRT83, CYBA, MAP2K1, FXYD5, TREM2, CRYGC, SMARCA2, SERPINA5, SMAD2, EZH2, NFE2L2, PER3, SLC2A1, PROS1, NQO1, AHSG, NPY, ZNF185, NKG7, APCS, DHCR7, IL13RA2, TBK1,
TXK, AIF1, RAD50, MAF, WARS1, MAPT, BCHE, FOSL1, MIR10A, NME2, CR2, ANOS1, NFKB2, TMPRSS13, CDKN1C, TTR, RASA1, PLIN2, WEE1, DMD, ABL2, CYTIP, CHM, NCF1, IL12RB2,
TFPI, PPP3CC, EEF1A1, HRK, MIR19A, NECTIN2, PDE7A, CWC15, HNRNPA2B1, TACR1, PLP1, ARHGDIA, INA, ILK, CREBBP, LIG3, VIM, RCC1, KLF10, HSPA1B, PRSS3, SLC6A4, TBX1, NPPA, CD300LB,
COG2, DCPS, TNC, BCL2L12, NFIL3, IL3RA, PPEF1, GFI1, HOXB8, BCL11A, PRKD2, SEC23B, DCXR, HSPA1L, HSF1, MIR181C, WDR76, MCM8, SIRT2, AOAH, SDC2, SULT2A1, LAT2, NR3C2, PADI2,
TRIM22, TRIM16, EIF2AK4, DAP, DSG3, LCN2, TSG101, PPP1CB, MRE11, GLS2, STAG2, FLT4, CFTR, PDE4C, UTY, F9, MACROH2A1, PRODH, FCN3, HNRNPC, CCT4, MEIS1, NUP153, KIT, PPP6C,
NCF1C, RETREG1, SIGLEC8, MVP, DOCK5, HDAC8, PPP3CB, MCEMP1, PTHLH, IL12A, MLLT3, LIG4, PTPRJ, UPK2, MRPS7, LILRA2, MRPL23, DHX9, ELAVL1, PBK, DAXX, CD151, SHPK, HLX, MAP4,
FOXO1, ADAM28, COL4A5, FGFBP2, PLXNC1, TIGIT, FAF1, PPP5C, AKR1C3, CFB, HDAC6, SLC39A2, HNRNPA1, RBPJ, IL31RA, ADM, IGKV3-20, IFNA4, MPIG6B, DDX41, ERV3-1, SQSTM1, CYP2D6, IFNA5, CTNS,
IL15RA, TCIRG1, ARPP21, PVR, GHR, IL34, HSH2D, ABCC4, DRD3, FURIN, EWSR1, TRIM21, ATF4, DKK1, CNTN5, ADSL, ADAM10, NHP2, HGF, NES, KRT8

Gene set: peripheral blood
Blood circulating throughout the body. (BRENDA Tissue and Enzyme Source Ontology, BTO_0000553)
